T cell activation (I) (M7.1)
Homo sapiens, Blood transcription modules (Li and others, 2014)

Genes (50):
- SLAMF7 (SLAM family member 7)
- PRKCQ (protein kinase C theta)
- TRAC (T cell receptor alpha constant)
- IL21R (interleukin 21 receptor)
- MS4A1 (membrane spanning 4-domains A1)
- RHOH (ras homolog family member H)
- CD3D (CD3 delta subunit of T-cell receptor complex)
- CD8B (CD8 subunit beta)
- ITK (IL2 inducible T cell kinase)
- TRBC1 (T cell receptor beta constant 1)
- CD3G (CD3 gamma subunit of T-cell receptor complex)
- KLRK1 (killer cell lectin like receptor K1)
- THEMIS (thymocyte selection associated)
- ZAP70 (zeta chain of T cell receptor associated protein kinase 70)
- TXK (TXK tyrosine kinase)
- NLRC3 (NLR family CARD domain containing 3)
- PRKCH (protein kinase C eta)
- RORA (RAR related orphan receptor A)
- ICOS (inducible T cell costimulator)
- SLAMF1 (signaling lymphocytic activation molecule family member 1)
- TIGIT (T cell immunoreceptor with Ig and ITIM domains)
- CD28 (CD28 molecule)
- SIT1 (signaling threshold regulating transmembrane adaptor 1)
- CCL5 (C-C motif chemokine ligand 5)
- CRTAM (cytotoxic and regulatory T cell molecule)
- IL12RB1 (interleukin 12 receptor subunit beta 1)
- CCR7 (C-C motif chemokine receptor 7)
- SLA2 (Src like adaptor 2)
- CORO1A (coronin 1A)
- GATA3 (GATA binding protein 3)
- IL7R (interleukin 7 receptor)
- SIRPG (signal regulatory protein gamma)
- CD3E (CD3 epsilon subunit of T-cell receptor complex)
- ITPR3 (inositol 1,4,5-trisphosphate receptor type 3)
- LCK (LCK proto-oncogene, Src family tyrosine kinase)
- RASGRP1 (RAS guanyl releasing protein 1)
- CD2 (CD2 molecule)
- DPP4 (dipeptidyl peptidase 4)
- IKZF1 (IKAROS family zinc finger 1)
- CD27 (CD27 molecule)
- CAMK4 (calcium/calmodulin dependent protein kinase IV)
- CD5 (CD5 molecule)
- BCL11B (BCL11 transcription factor B)
- CD8A (CD8 subunit alpha)
- CD247 (CD247 molecule)
- EOMES (eomesodermin)
- TCF7 (transcription factor 7)
- LEF1 (lymphoid enhancer binding factor 1)
- PTPN22 (protein tyrosine phosphatase non-receptor type 22)
- CD7 (CD7 molecule)
